RAB34 (Homo sapiens): relations recorded in MSigDB transcription factor motif sets

RAB34 has its expression controlled by BACH1; BACH2; CBFA2T2; CBFA2T3; EBF2; EGR1; ELF1; ETS2; ETV4; GATA2; HMGA1; JUN; NR3C1; PCBP1; REL; RUNX1; SP1; SP3; SPI1; STAT6; TLX2.